# hard palate development

Organism: Homo sapiens
Source: Gene Ontology annotations
Aspect: biological process
Evidence codes: IEA electronic annotation; IMP mutant phenotype; ISS sequence or structural similarity

The biological process whose specific outcome is the progression of the hard palate from an initial condition to its mature state. This process begins with the formation of the structure and ends with the mature structure, whatever form that may be including its natural destruction. The hard palate is the anterior portion of the palate consisting of bone and mucous membranes.

Genes annotated directly (2):
- FOXE1 (forkhead box E1): involved in, IMP PMID:12165566
- SOX11 (SRY-box transcription factor 11): involved in, ISS; IEA

Identifier: GO:0060022
Synonyms: palatum durum development
Parent terms: is a animal gross anatomical part developmental process; part of secondary palate development
